# positive regulation of homotypic cell-cell adhesion (GO:0034112)

Organism: Mus musculus
Source: miEAA, GO Annotations indirect mature

microRNAs (21):
- mmu-miR-9-5p
- mmu-miR-344e-3p
- mmu-miR-340-5p
- mmu-miR-23a-3p
- mmu-miR-335-3p
- mmu-miR-223-3p
- mmu-miR-1192
- mmu-miR-362-5p
- mmu-miR-425-5p
- mmu-miR-369-3p
- mmu-miR-758-3p
- mmu-miR-410-3p
- mmu-miR-344d-3p
- mmu-miR-374b-5p
- mmu-miR-15a-5p
- mmu-miR-338-5p
- mmu-miR-1264-3p
- mmu-miR-181a-5p
- mmu-miR-495-3p
- mmu-miR-24-3p
- mmu-miR-297a-5p
